Organism: Bos taurus
Source: Gene Ontology annotations
Aspect: biological process
Evidence codes: IBA biological aspect of ancestor; IEA electronic annotation; ISS sequence or structural similarity

Genes annotated directly (2):
- BBS5 (Bardet-Biedl syndrome 5): involved in, IEA
- CAPN3 (calpain 3): involved in, ISS

Genes annotated directly: involved in, IBA (5):
NEURL2, TMOD1, TMOD2, TMOD3, TMOD4

Further genes annotated to more specific terms (28):
ACTA1, CFLAR, ACTA2, MYOM2, PROX1, MYOM1, LMOD2, MYOZ1, KRT8, CSRP3, PDGFRB, TNNT1, ACTN2, CSRP1, LOC515823, MYOZ2, MYPN, SIX4, KRT19, ADPRHL1, CSRP2, ACTN1, WDR1, TNNT2, FLII,
TCAP, NEBL, TNNT3

GO term: myofibril assembly
Formation of myofibrils, the repeating units of striated muscle.
Identifier: GO:0030239
Parent terms: is a cellular component assembly involved in morphogenesis; is a actomyosin structure organization; is a supramolecular fiber organization; is a membraneless organelle assembly; part of striated muscle cell development
Child terms with annotated genes: skeletal myofibril assembly (5); sarcomere organization (21); sarcomerogenesis (1); cardiac myofibril assembly (6); striated muscle myosin thick filament assembly (1)
